# Increased Kidney Cell Proliferation MP:0011440

Organism: Mus musculus
Source: Enrichr library MGI Mammalian Phenotype Level 4 2024
Set type: genes associated with a phenotype
Resource: http://www.informatics.jax.org/

Genes (17):
Fan1, Gadd45a, Cldn4, Fas, Nfe2l2, Bag6, Mtss1, Alms1, Mta2, Bcl2, Rrm2b, Mks1, Tulp3, Pkd2, Pkd1, Mocos, Gdnf
